cellular response to growth factor stimulus
Macaca mulatta, Gene Ontology annotations

Any process that results in a change in state or activity of a cell (in terms of movement, secretion, enzyme production, gene expression, etc.) as a result of a growth factor stimulus.

Identifier: GO:0071363
Parent terms: is a response to growth factor; is a cellular response to endogenous stimulus
Child terms with annotated genes: cellular response to hepatocyte growth factor stimulus (7); cellular response to vascular endothelial growth factor stimulus (37); cellular response to platelet-derived growth factor stimulus (10); neurotrophin signaling pathway (10); cellular response to fibroblast growth factor stimulus (50); cellular response to epidermal growth factor stimulus (27); cellular response to transforming growth factor beta stimulus (84); cellular response to BMP stimulus (63); cellular response to nerve growth factor stimulus (14)
Aspect: biological process
Evidence codes: IBA biological aspect of ancestor; IEA electronic annotation; ISS sequence or structural similarity

Genes annotated directly (2):
- BMPR1B (bone morphogenetic protein receptor type 1B): involved in, IEA; IBA
- IBSP (integrin binding sialoprotein): involved in, ISS

Genes annotated directly: involved in, IEA (30):
- AIFM3 (apoptosis inducing factor mitochondria associated 3)
- CPNE3 (copine 3)
- CREB1 (cAMP responsive element binding protein 1)
- CRKL (CRK like proto-oncogene, adaptor protein)
- CTNNB1 (catenin beta 1)
- DUSP22 (dual specificity phosphatase 22)
- EMD (emerin)
- ERBB2 (erb-b2 receptor tyrosine kinase 2)
- HTRA2 (HtrA serine peptidase 2)
- KLF4 (KLF transcription factor 4)
- MAPK7 (mitogen-activated protein kinase 7)
- NOS1 (nitric oxide synthase 1)
- NTRK2 (neurotrophic receptor tyrosine kinase 2)
- PDGFB (platelet derived growth factor subunit B)
- RACK1 (receptor for activated C kinase 1)
- RIPK1 (receptor interacting serine/threonine kinase 1)
- RPS6KB1 (ribosomal protein S6 kinase B1)
- SHC1 (SHC adaptor protein 1)
- SLC4A7 (solute carrier family 4 member 7)
- SMAD1 (SMAD family member 1)
- SMAD2 (SMAD family member 2)
- SMAD3 (SMAD family member 3)
- SMAD4 (SMAD family member 4)
- SMAD5 (SMAD family member 5)
- SMAD6 (SMAD family member 6)
- SMAD7 (SMAD family member 7)
- SMAD9 (SMAD family member 9)
- STAT5B (signal transducer and activator of transcription 5B)
- TLR9 (toll like receptor 9)
- URI1 (URI1 prefoldin like chaperone)

Genes annotated directly: involved in, IBA (12):
ACVR1 ACVR1B TGFBR1 ACVRL1 BMPR1A BMPR2 TGFBR2 ACVR2B AMHR2 ACVR1C SPHK1 CIB1

Further genes annotated to more specific terms (233):
FRS3, GDF11, GAREM1, FGF19, LOC709988, FGF6, STAT3, GAB1, INPP5K, SNAI2, USP9X, RAMP2, NUS1, FRS2, FGFR1, ADAMTS7, ARRB2, NTRK3, FSHB, EGFR, RGMA, FOS, GDF7, FGF18, NFIA,
LTBP2, BLOC1S6, TGFBR3L, BAG4, HYAL1, WFIKKN1, ZYX, GDF1, FBN3, FOXH1, MED1, BMP5, EID2, DLX1, NRP1, SOX6, PTPN11, VIL1, APPL1, PXN, HJV, TGFB1, RGCC, PLCG1, ZFP36L2,
CDC45, SCUBE1, ERN1, GDF3, KNSTRN, LOC699676, BMP7, GDF6, NTRK1, ITGB5, PDGFRA, GDF2, FGF7, LRRC32, IQGAP1, DLX5, PDPK1, SCUBE3, CXCL8, CXCL13, FLRT3, GAS1, PIK3CD, PGF, HFE,
BMP4, MAPKAPK2, MTSS2, WNT10A, SCUBE2, PTPRK, ZFYVE27, NDNF, ZMIZ1, MYO1C, HAS2, WNT4, NXPE3, GCNT2, HGF, FLRT2, CHRD, PTPN12, SHCBP1, ATF2, TMEM108, ANKRD1, AKT1, DUSP3, KL,
LOC697008, SFRP1, MEGF8, DAB2IP, VEGFB, SRC, PDE3A, PDE8A, NOTCH1, FGFRL1, CEP57, SMURF1, FLT1, LOC718677, FGF8, STMN2, TRIM71, FGF2, MARS1, ZFP36, KIDINS220, FLRT1, BMP10, MAP3K7, RGMB,
CD44, HYAL2, ENG, NTF3, HSPB1, MAP2K3, FLT4, NLK, DLX3, PRKD1, VEGFD, RAB14, VEGFC, DLL4, HIVEP1, TMEM100, PRKD2, SH3GL2, WNT2, ADAMTS12, HPGD, FGF16, FGF4, CCN3, TBX2,
HEYL, DSTYK, ZFYVE9, ACVR2A, CITED2, USP15, TGFB3, FOXC1, ZNF346, SACK1G, MSTN, BDNF, LTBP3, GDF5, SLC39A5, FGFR3, FGF21, APPL2, FGF1, NRP2, FGF10, WNT7A, CCL5, BMP2, SOX9,
SPRY2, ZFP36L1, WFIKKN2, A0A1D5QE29, SEMA6A, SYAP1, BMPER, VEGFA, TLR4, PIK3CA, DAB2, BCAR1, DDX5, TMEM119, SPI1, SOX5, CDH5, TGFB2, FGF3, NTF4, KDR, FGFR2, LGMN, SIRT1, PDGFRL,
RELA, NR4A1, AKT1S1, COL1A2, FERMT2, ADAM9, PDCD4, FGF9, EGR3, NOG, FGF5, MAPK14, COL3A1, BMP6, BMP8B, VSTM2A, PDGFRB, CORO1B, FGF23, ANXA1, MAPK3, COL4A2, WASF1, FGF20, NR3C1,
JUN, ZPR1, PDCD5, WNT5A, FGF22, WWOX, TGFBR3, MEF2C
